Gene set: 15643601-Table6
Species: Homo sapiens
Database: Harmonizome dataset GeneSigDB Published Gene Signatures
Study: PMID:15643601
Link: http://genesigdb.org/genesigdb/signaturedetail.jsp?signatureId=15643601-Table6
Set type: PubMedID
Association: gene-PubMedID associations by PubMedID of publication reporting gene signature
Measurement: association by data aggregation

Genes (11):
AHSG, ALB, APCS, APOA1, ARG1, CYB5A, CYP2E1, F2, FGB, HP, LIPC
